Neonatal hypothyroidism
Homo sapiens, Enrichr library Rare Diseases GeneRIF ARCHS4 Predictions

Set type: genes associated with a disease
Resource: https://www.ncbi.nlm.nih.gov/gene/about-generif

Genes (200):
A2M, ACADVL, ADGRG1, ADM2, AFAP1L2, AFF1, AKT2, ALDH2, ANGPT4, APLP2, APOL1, ARHGEF10L, ARHGEF5, ATF3, ATOH8, ATP11A, ATP13A4, ATP1A1, ATRN, BCL3, BMP8A, BTG2, C16orf89, C2, C4A,
C4B, CDC50B, CDH1, CDH16, CFB, CGB3, CGB8, CHMP4B, CLDN1, CLDN3, CLDN4, CLDN7, CLIC5, CMTM4, COL23A1, COL9A3, CORO6, CPQ, CREB3L2, CRYBG3, CSGALNACT1, CTD-2182N23.1, CTNND1, DIO1, DLL4,
DMBT1, DMKN, DNM2, DOCK9, DSP, DUOX2, DUOXA1, ECE1, ECHDC2, ELF3, EPAS1, EPHX1, EPS8L2, ERVV-2, FAM167A, FCGBP, FNDC1, FOSL2, FOXE1, FURIN, GAA, GAK, GALNT18, GGT1, GNA11,
GNS, GPR107, GPR32, GPRC5C, GPX2, GPX3, H6PD, HIRA, HNF4A, INPP5J, ISM1, ISM2, ITGA9, IYD, JUND, KCNJ16, KCNQ1, KHNYN, KIAA1671, KRT7, LAMP1, LGALS3BP, LIPG, LPCAT2, LRP10,
MAOA, MAPK13, MAPKAPK2, MATN2, MGAT1, MLEC, MLXIP, MMP15, MUC13, MUC15, MYH14, MYO1D, MYO5B, NAGLU, NALF2, NECTIN2, NFE2L1, NFE2L2, NPNT, NR4A1, NUCB1, OGDH, OLFM4, PARM1, PAX8,
PBXIP1, PDE8B, PDIA3, PGF, PIM3, PITPNA, PKHD1L1, PLPP3, PLXNB2, PLXND1, POR, PPARD, PRR15L, PTPRM, RAB43, RALGAPA2, RAP1GAP, RAPGEF3, RBM47, RGL3, RORC, RRBP1, SBF1, SCNN1A, SDC4,
SDF4, SEC16B, SELENOP, SERPINA1, SERPINA3, SGPP2, SLC12A7, SLC25A29, SLC26A4, SLC26A7, SLC38A10, SLC39A14, SLC5A5, SLC5A8, SLC7A2, SLCO2A1, SMOC2, SNTA1, SNX1, SOCS3, SORD, SPSB1, SQSTM1, ST3GAL1, ST6GAL1,
SURF4, SUSD6, TBX3, TCEA3, TG, TJP2, TJP3, TMBIM1, TMC4, TMEM127, TMEM37, TMT1A, TNIP1, TNS3, TOM1, TPCN1, TPO, TSHR, TSPAN18, TXNDC11, ZBTB7C, ZC3H12A, ZDHHC5, ZFP36, ZSWIM8
